Organism: Homo sapiens
Source: Enrichr library Jensen TISSUES
Set type: genes or proteins expressed in a tissue or cell type
Resource: http://tissues.jensenlab.org/

Genes (9):
LIG1, RAD51, RAD18, WRNIP1, RECQL, XRCC3, RECQL5, BLM, TOP3A

Set: BLM_cell
